PMC7982415 F2
Homo sapiens, Enrichr library PFOCR Pathways 2023

Study: PMC7982415
Set type: genes read from a pathway figure of a published paper
Resource: https://pfocr.wikipathways.org/

Genes (17):
- AK1 (adenylate kinase 1)
- CASP3 (caspase 3)
- FADD (Fas associated via death domain)
- IRAK1 (interleukin 1 receptor associated kinase 1)
- IRAK2 (interleukin 1 receptor associated kinase 2)
- IRAK4 (interleukin 1 receptor associated kinase 4)
- MLKL (mixed lineage kinase domain like pseudokinase)
- MYD88 (MYD88 innate immune signal transduction adaptor)
- NLRP3 (NLR family pyrin domain containing 3)
- TAB1 (TGF-beta activated kinase 1 (MAP3K7) binding protein 1)
- TAB2 (TGF-beta activated kinase 1 (MAP3K7) binding protein 2)
- TAB3 (TGF-beta activated kinase 1 (MAP3K7) binding protein 3)
- TLR3 (toll like receptor 3)
- TLR4 (toll like receptor 4)
- TLR7 (toll like receptor 7)
- TRAF3 (TNF receptor associated factor 3)
- TRAF6 (TNF receptor associated factor 6)
